MP_ABNORMAL_CIRCULATING_GONADOTROPIN_LEVEL
Mus musculus, MSigDB 2026.2.Mm, Mammalian Phenotype Ontology

aberrant blood concentration of the peptide hormones that stimulate gonadal functions such as gametogenesis and sex steroid hormone production in the ovary and the testis

Exact source: MP:0003361

Members (108):
- Six6 (sine oculis-related homeobox 6)
- Mir205hg (Mir205 host gene)
- Nos1 (nitric oxide synthase 1, neuronal)
- Lep (leptin)
- Sst (somatostatin)
- Vdr (vitamin D (1,25-dihydroxyvitamin D3) receptor)
- Gnrhr (gonadotropin releasing hormone receptor)
- Adrm1 (adhesion regulating molecule 1 26S proteasome ubiquitin receptor)
- Bcl2l2 (BCL2-like 2)
- Esr2 (estrogen receptor 2 (beta))
- Lhx3 (LIM homeobox protein 3)
- Nos2 (nitric oxide synthase 2, inducible)
- Taf4b (TATA-box binding protein associated factor 4b)
- Tacr3 (tachykinin receptor 3)
- Amh (anti-Mullerian hormone)
- Trhr (thyrotropin releasing hormone receptor)
- Npepps (aminopeptidase puromycin sensitive)
- Pgr (progesterone receptor)
- Plk4 (polo like kinase 4)
- Cdkn2d (cyclin dependent kinase inhibitor 2D)
- Kiss1r (KISS1 receptor)
- Mrc1 (mannose receptor, C type 1)
- Cdk4 (cyclin dependent kinase 4)
- Usp26 (ubiquitin specific peptidase 26)
- Dhh (desert hedgehog)
- Tgfbr3l (transforming growth factor, beta receptor III-like)
- Clock (clock circadian regulator)
- Lama2 (laminin, alpha 2)
- Foxo3 (forkhead box O3)
- Agpat1 (1-acylglycerol-3-phosphate O-acyltransferase 1)
- Trim37 (tripartite motif-containing 37)
- Ghr (growth hormone receptor)
- Foxn1 (forkhead box N1)
- Csnk1g2 (casein kinase 1, gamma 2)
- Psen1 (presenilin 1)
- Lats1 (large tumor suppressor)
- Ar (androgen receptor)
- Lhx9 (LIM homeobox protein 9)
- Adcyap1 (adenylate cyclase activating polypeptide 1)
- Tmco1 (transmembrane and coiled-coil domains 1)
- Npc1 (NPC intracellular cholesterol transporter 1)
- Gpr3 (G-protein coupled receptor 3)
- Acvr2a (activin receptor IIA)
- Chd7 (chromodomain helicase DNA binding protein 7)
- Adra1b (adrenergic receptor, alpha 1b)
- Faap100 (Fanconi anemia core complex associated protein 100)
- Olfm1 (olfactomedin 1)
- Fshr (follicle stimulating hormone receptor)
- Ptdss2 (phosphatidylserine synthase 2)
- Sirt1 (sirtuin 1)
- Tac2 (tachykinin 2)
- Inha (inhibin alpha)
- Vip (vasoactive intestinal polypeptide)
- Bmyc (brain expressed myelocytomatosis oncogene)
- Tnfaip3 (tumor necrosis factor, alpha-induced protein 3)
- Ptgs2 (prostaglandin-endoperoxide synthase 2)
- Prop1 (paired like homeodomain factor 1)
- Fancf (Fanconi anemia, complementation group F)
- Lin28a (lin-28 homolog A)
- Inhba (inhibin beta-A)
- Trpc5 (transient receptor potential cation channel, subfamily C, member 5)
- Fshb (follicle stimulating hormone beta)
- Otx2 (orthodenticle homeobox 2)
- Crebrf (CREB3 regulatory factor)
- Gnrh1 (gonadotropin releasing hormone 1)
- Nhlh2 (nescient helix loop helix 2)
- Xpa (xeroderma pigmentosum, complementation group A)
- Jund (jun D proto-oncogene, AP-1 transcription factor subunit)
- Pcyt1b (phosphate cytidylyltransferase 1, choline, beta isoform)
- Mir505 (microRNA 505)
- Crtc1 (CREB regulated transcription coactivator 1)
- Sod1 (superoxide dismutase 1, soluble)
- Pou1f1 (POU domain, class 1, transcription factor 1)
- Cga (glycoprotein hormones, alpha subunit)
- Ntrk2 (neurotrophic tyrosine kinase, receptor, type 2)
- Bnc1 (basonuclin zinc finger protein 1)
- Gdf9 (growth differentiation factor 9)
- Mark2 (MAP/microtubule affinity regulating kinase 2)
- Afp (alpha fetoprotein)
- Lhcgr (luteinizing hormone/choriogonadotropin receptor)
- Prl3c1 (prolactin family 3, subfamily c, member 1)
- Ube2q1 (ubiquitin-conjugating enzyme E2Q family member 1)
- Chst8 (carbohydrate sulfotransferase 8)
- Nr1h3 (nuclear receptor subfamily 1, group H, member 3)
- Tacr2 (tachykinin receptor 2)
- Cort (cortistatin)
- Utp14b (UTP14B small subunit processome component)
- Gabbr1 (gamma-aminobutyric acid type B receptor subunit 1)
- Npffr1 (neuropeptide FF receptor 1)
- Irs2 (insulin receptor substrate 2)
- Mkrn3 (makorin, ring finger protein, 3)
- Fancl (Fanconi anemia, complementation group L)
- Tsc22d3 (TSC22 domain family, member 3)
- Cpeb3 (cytoplasmic polyadenylation element binding protein 3)
- Ggt1 (gamma-glutamyltransferase 1)
- Prlr (prolactin receptor)
- Hsd17b3 (hydroxysteroid (17-beta) dehydrogenase 3)
- Slc30a10 (solute carrier family 30, member 10)
- Esr1 (estrogen receptor 1 (alpha))
- Mir205 (microRNA 205)
- Inhbb (inhibin beta-B)
- Drd2 (dopamine receptor D2)
- Cyp19a1 (cytochrome P450, family 19, subfamily a, polypeptide 1)
- Six5 (sine oculis-related homeobox 5)
- Pik3cb (phosphatidylinositol-4,5-bisphosphate 3-kinase catalytic subunit beta)
- Zglp1 (zinc finger, GATA-like protein 1)
- Kit (Kit proto-oncogene receptor tyrosine kinase)
- Prl (prolactin)
